# NAV2

Organism: Homo sapiens
Source: miEAA, miRTarBase mature

microRNAs (63):
hsa-miR-6888-3p, hsa-miR-6129, hsa-miR-548d-3p, hsa-miR-6759-5p, hsa-miR-597-3p, hsa-miR-3120-5p, hsa-miR-6883-5p, hsa-miR-5696, hsa-miR-6873-3p, hsa-miR-593-3p, hsa-miR-4756-5p, hsa-miR-2117, hsa-miR-4510, hsa-miR-6876-5p, hsa-miR-4668-5p, hsa-miR-6825-5p, hsa-miR-548bb-3p, hsa-miR-627-3p, hsa-miR-6833-3p, hsa-miR-6785-5p, hsa-miR-16-5p, hsa-miR-548z, hsa-miR-4768-5p, hsa-miR-1249-5p, hsa-miR-579-3p,
hsa-miR-4739, hsa-miR-98-5p, hsa-miR-548ac, hsa-miR-130b-5p, hsa-miR-6797-5p, hsa-miR-6818-3p, hsa-miR-6133, hsa-miR-6130, hsa-miR-6835-3p, hsa-miR-4779, hsa-miR-6817-3p, hsa-miR-6748-5p, hsa-miR-6127, hsa-miR-299-3p, hsa-miR-664b-3p, hsa-miR-6793-5p, hsa-miR-7106-5p, hsa-miR-4728-5p, hsa-miR-7110-3p, hsa-miR-6758-5p, hsa-miR-765, hsa-miR-335-3p, hsa-miR-6895-3p, hsa-miR-548h-3p, hsa-miR-23b-5p,
hsa-miR-149-3p, hsa-miR-4753-3p, hsa-miR-4476, hsa-miR-23a-5p, hsa-miR-664a-3p, hsa-miR-3202, hsa-miR-1321, hsa-miR-663a, hsa-miR-1298-5p, hsa-miR-766-5p, hsa-miR-6856-5p, hsa-miR-3179, hsa-miR-6809-3p
